# immunodeficiency 58

Organism: Caenorhabditis elegans
Source: Alliance of Genome Resources disease annotations
Evidence codes: IEA electronic annotation

A combined T cell and B cell immunodeficiency characterized by defective T-cell function with decreased Treg cells and deficient CD3/CD28 costimulation responses in both CD4+ and CD8+ T cells, variable impairment in B-cell function, early-onset skin lesions, recurrent respiratory infections or allergies, and chronic persistent infections that has material basis in homozygous or compound heterozygous mutation in the CARMIL2 gene on chromosome 16q22.1.

Associated genes (1):
- crml-1 (CARMIL pleckstrin homology domain-containing protein): implicated via orthology, IEA based on CARMIL2 (Hsa)

Identifier: DOID:0111984
Synonyms: IMD58; severe combined immunodeficiency due to CARMIL2 deficiency
Parent terms: is a autosomal recessive disease; is a combined T cell and B cell immunodeficiency
